Organism: Homo sapiens
Source: Alliance of Genome Resources disease annotations
Evidence codes: IAGP association of genotype and phenotype

Associated genes (1):
- TSPOAP1 (TSPO associated protein 1): implicated, IAGP

Disease: dystonia 22, adult-onset
A dystonia characterized by focal dystonia or tremor and mild cognitive impairment that has material basis in homozygous missense mutation in the TSPOAP1 gene.
Identifier: DOID:0060967
Synonyms: DYT22AO
Parent terms: is a autosomal recessive disease; is a dystonia
